KIAA1671-AS1
Homo sapiens, Enrichr library lncHUB lncRNA Co-Expression

Set type: genes whose expression correlates most with the named gene across public RNA-seq samples
Resource: https://amp.pharm.mssm.edu/lnchub/

Genes (100):
- CYP2C18 (cytochrome P450 family 2 subfamily C member 18)
- SAMD12 (sterile alpha motif domain containing 12)
- ATP2A1 (ATPase sarcoplasmic/endoplasmic reticulum Ca2+ transporting 1)
- CYP2C8 (cytochrome P450 family 2 subfamily C member 8)
- TNNI2 (troponin I2, fast skeletal type)
- A1BG (alpha-1-B glycoprotein)
- TTC39C (tetratricopeptide repeat domain 39C)
- SERPINA11 (serpin family A member 11)
- GCKR (glucokinase regulator)
- RBP4 (retinol binding protein 4)
- TTC36 (tetratricopeptide repeat domain 36)
- ITIH1 (inter-alpha-trypsin inhibitor heavy chain 1)
- MASP2 (MBL associated serine protease 2)
- CAVIN4 (caveolae associated protein 4)
- CMYA5 (cardiomyopathy associated 5)
- COX6A2 (cytochrome c oxidase subunit 6A2)
- UROC1 (urocanate hydratase 1)
- HJV (hemojuvelin BMP co-receptor)
- C8G (complement C8 gamma chain)
- SPRYD4 (SPRY domain containing 4)
- TRDN (triadin)
- KLHL41 (kelch like family member 41)
- ABCG5 (ATP binding cassette subfamily G member 5)
- F9 (coagulation factor IX)
- F2 (coagulation factor II, thrombin)
- F12 (coagulation factor XII)
- GPT (glutamic--pyruvic transaminase)
- MYOZ1 (myozenin 1)
- CSRP3 (cysteine and glycine rich protein 3)
- ANGPTL3 (angiopoietin like 3)
- SMPX (small muscle protein X-linked)
- TMOD4 (tropomodulin 4)
- MYOM1 (myomesin 1)
- MYBPC2 (myosin binding protein C2)
- AGXT (alanine--glyoxylate aminotransferase)
- OPLAH (5-oxoprolinase, ATP-hydrolysing)
- LRRC30 (leucine rich repeat containing 30)
- MARVELD2 (MARVEL domain containing 2)
- LRG1 (leucine rich alpha-2-glycoprotein 1)
- TMEM182 (transmembrane protein 182)
- PON3 (paraoxonase 3)
- KIAA1671 (KIAA1671)
- SERPINA10 (serpin family A member 10)
- DHRS7C (dehydrogenase/reductase 7C)
- FETUB (fetuin B)
- PLGLB1 (plasminogen like B1)
- F7 (coagulation factor VII)
- NRAP (nebulin related anchoring protein)
- ADH1A (alcohol dehydrogenase 1A (class I), alpha polypeptide)
- HAO1 (hydroxyacid oxidase 1)
- MYOT (myotilin)
- F11 (coagulation factor XI)
- PXMP2 (peroxisomal membrane protein 2)
- KLKB1 (kallikrein B1)
- PROZ (protein Z, vitamin K dependent plasma glycoprotein)
- HPX (hemopexin)
- CYP4F3 (cytochrome P450 family 4 subfamily F member 3)
- CFHR2 (complement factor H related 2)
- FTCD (formimidoyltransferase cyclodeaminase)
- MYH2 (myosin heavy chain 2)
- CMTM8 (CKLF like MARVEL transmembrane domain containing 8)
- FITM1 (fat storage inducing transmembrane protein 1)
- MAT1A (methionine adenosyltransferase 1A)
- LPA (lipoprotein(a))
- ALB (albumin)
- BDH1 (3-hydroxybutyrate dehydrogenase 1)
- MYF6 (myogenic factor 6)
- MYPN (myopalladin)
- ABCG8 (ATP binding cassette subfamily G member 8)
- KLHL40 (kelch like family member 40)
- PROC (protein C, inactivator of coagulation factors Va and VIIIa)
- CDNF (cerebral dopamine neurotrophic factor)
- ANKRD23 (ankyrin repeat domain 23)
- GYS2 (glycogen synthase 2)
- MB (myoglobin)
- SLCO1B1 (solute carrier organic anion transporter family member 1B1)
- MYL1 (myosin light chain 1)
- MIA2 (MIA SH3 domain ER export factor 2)
- C8A (complement C8 alpha chain)
- YIPF7 (Yip1 domain family member 7)
- ARG1 (arginase 1)
- DCAF6 (DDB1 and CUL4 associated factor 6)
- SERPINA4 (serpin family A member 4)
- SAA4 (serum amyloid A4, constitutive)
- C8B (complement C8 beta chain)
- CKM (creatine kinase, M-type)
- PLGLB2 (plasminogen like B2)
- LMOD2 (leiomodin 2)
- LMOD3 (leiomodin 3)
- C6 (complement C6)
- STAC3 (SH3 and cysteine rich domain 3)
- MIP (major intrinsic protein of lens fiber)
- C5 (complement C5)
- PFKFB1 (6-phosphofructo-2-kinase/fructose-2,6-biphosphatase 1)
- ITIH4 (inter-alpha-trypsin inhibitor heavy chain 4)
- CPB2 (carboxypeptidase B2)
- TFR2 (transferrin receptor 2)
- PON1 (paraoxonase 1)
- UNC45B (unc-45 myosin chaperone B)
- SLC38A4 (solute carrier family 38 member 4)
